Organism: Rattus norvegicus
Source: Gene Ontology annotations
Aspect: biological process
Evidence codes: IBA biological aspect of ancestor; IEA electronic annotation; ISO sequence orthology; ISS sequence or structural similarity

Genes annotated directly (2):
- Exosc10 (exosome component 10): involved in, IBA; IEA; ISO
- Tent2 (terminal nucleotidyltransferase 2): involved in, ISS; ISO

Genes annotated directly: involved in, ISO (4):
Atm, Dcp2, Lsm1, Tent4b

Genes annotated directly: involved in, IEA; ISO (4):
- Exosc4 (exosome component 4)
- Mtpap (mitochondrial poly(A) polymerase)
- Upf1 (UPF1, RNA helicase and ATPase)
- Xrn1 (5'-3' exoribonuclease 1)

Shown not to apply (4):
- Eri1 (exoribonuclease 1): involved in, ISS; ISO
- Tut1 (terminal uridylyl transferase 1, U6 snRNA-specific): involved in, ISS; ISO
- Tut4 (terminal uridylyl transferase 4): involved in, ISO
- Tut7 (terminal uridylyl transferase 7): involved in, ISO

Further genes annotated to more specific terms (2):
- Ssb (small RNA binding exonuclease protection factor La)
- Ssbl1 (small RNA binding exonuclease protection factor La like 1)

GO term: histone mRNA catabolic process
The chemical reactions and pathways resulting in the breakdown of histone messenger RNA (mRNA).
Identifier: GO:0071044
Parent terms: is a nuclear-transcribed mRNA catabolic process; is a histone mRNA metabolic process
Child terms with annotated genes: nuclear histone mRNA catabolic process (2)
